Organism: Macaca mulatta
Source: Gene Ontology annotations
Aspect: biological process
Evidence codes: IBA biological aspect of ancestor; IEA electronic annotation

Genes annotated directly (1):
- ZNF365 (zinc finger protein 365): involved in, IBA; IEA

Further genes annotated to more specific terms (1):
- DYNLL1 (dynein light chain LC8-type 1)

GO term: regulation of DNA strand resection involved in replication fork processing
Any process that modulates the frequency, rate or extent of DNA strand resection involved in replication fork processing.
Identifier: GO:0110026
Parent terms: is a regulation of DNA metabolic process
Regulates: regulates DNA strand resection involved in replication fork processing
Child terms with annotated genes: negative regulation of DNA strand resection involved in replication fork processing (1)
